Organism: Bos taurus
Source: Gene Ontology annotations
Aspect: molecular function
Evidence codes: IBA biological aspect of ancestor

Genes annotated directly (1):
- CRH: enables, IBA

GO term: corticotropin-releasing hormone activity
The action characteristic of corticotropin-releasing hormone (CRH), any of a number of peptides released by the mammalian hypothalamus into the hypophyseal-portal circulation in response to neural and/or chemical stimuli. Upon receptor binding, CRH increases the rate of corticotropin secretion by the anterior pituitary.
Identifier: GO:0017045
Synonyms: adrenocorticotropin-releasing hormone
Parent terms: is a hormone activity
